# retinal blood vessel morphogenesis (GO:0061304)

Organism: Homo sapiens
Source: miEAA, GO Annotations indirect mature

microRNAs (81):
- hsa-miR-21-5p
- hsa-miR-375-3p
- hsa-miR-187-5p
- hsa-miR-7159-5p
- hsa-miR-204-3p
- hsa-miR-769-3p
- hsa-miR-8070
- hsa-miR-4272
- hsa-miR-92a-3p
- hsa-miR-335-3p
- hsa-miR-892a
- hsa-miR-4314
- hsa-miR-3192-5p
- hsa-miR-181a-2-3p
- hsa-miR-23a-3p
- hsa-miR-562
- hsa-miR-3976
- hsa-miR-335-5p
- hsa-miR-4318
- hsa-miR-29a-3p
- hsa-miR-140-3p
- hsa-miR-421
- hsa-miR-193b-3p
- hsa-miR-4646-5p
- hsa-miR-221-3p
- hsa-miR-27b-3p
- hsa-miR-200a-3p
- hsa-miR-6509-3p
- hsa-miR-758-3p
- hsa-miR-18a-3p
- hsa-miR-1302
- hsa-miR-548e-5p
- hsa-miR-27a-3p
- hsa-miR-6830-3p
- hsa-miR-148b-5p
- hsa-miR-29c-3p
- hsa-miR-200c-5p
- hsa-miR-548an
- hsa-miR-627-3p
- hsa-miR-619-5p
- hsa-miR-208a-5p
- hsa-miR-3185
- hsa-miR-218-5p
- hsa-miR-6871-3p
- hsa-miR-6874-3p
- hsa-miR-100-5p
- hsa-miR-6768-3p
- hsa-miR-505-3p
- hsa-miR-3148
- hsa-miR-498-5p
- hsa-miR-6760-3p
- hsa-miR-7-1-3p
- hsa-miR-6808-3p
- hsa-miR-4693-5p
- hsa-miR-4504
- hsa-miR-208b-5p
- hsa-miR-5682
- hsa-miR-99a-5p
- hsa-miR-340-5p
- hsa-miR-16-5p
- hsa-miR-637
- hsa-miR-124-3p
- hsa-miR-6506-5p
- hsa-miR-1305
- hsa-miR-5688
- hsa-miR-29b-3p
- hsa-miR-7-2-3p
- hsa-miR-125a-5p
- hsa-miR-5007-5p
- hsa-miR-513a-5p
- hsa-miR-4716-5p
- hsa-miR-4484
- hsa-miR-6885-3p
- hsa-miR-141-3p
- hsa-miR-495-3p
- hsa-miR-4298
- hsa-miR-542-3p
- hsa-miR-767-5p
- hsa-miR-4709-5p
- hsa-miR-148a-5p
- hsa-miR-511-5p
